# positive regulation of spindle assembly

Organism: Gallus gallus
Source: Gene Ontology annotations
Aspect: biological process
Evidence codes: IEA electronic annotation

Any process that activates or increases the frequency, rate or extent of spindle assembly.

Genes annotated directly (3):
- DYNC1H1 (dynein cytoplasmic 1 heavy chain 1): involved in, IEA
- MAPK15 (mitogen-activated protein kinase 15): involved in, IEA
- NUMA1 (nuclear mitotic apparatus protein 1): involved in, IEA

Identifier: GO:1905832
Synonyms: positive regulation of bipolar spindle biosynthesis; positive regulation of bipolar spindle formation; positive regulation of spindle biosynthesis; positive regulation of spindle formation; up regulation of bipolar spindle biosynthesis; up regulation of bipolar spindle formation
Parent terms: is a positive regulation of cytoskeleton organization; is a positive regulation of cell cycle process; is a regulation of spindle assembly; is a positive regulation of organelle assembly
Regulates: positively regulates spindle assembly
